Organism: Homo sapiens
Source: Rat Genome Database disease ontology annotations
Evidence codes: EXP inferred from experiment; IAGP association of genotype and phenotype; IDA direct assay; IEP expression pattern; IMP mutant phenotype; ISO sequence orthology; ISS sequence or structural similarity

Genes annotated directly (177):
- ACAA2: EXP from CTD PMID:18784066
- ACAN: treatment, ISO PMID:21853458; ISO PMID:22833446
- ACO1: EXP from CTD PMID:18784066
- ACTB: EXP from CTD PMID:18784066
- ADAM12 (ADAM metallopeptidase domain 12): susceptibility, IAGP PMID:15334463
- ADAM15: ISO PMID:15818704
- ADAMTS14: IAGP PMID:18790654
- ADAMTS4: treatment, ISO PMID:22432033
- ADAMTS5 (ADAM metallopeptidase with thrombospondin type 1 motif 5): IAGP PMID:22961118; IEP PMID:11801682; ISO PMID:17530714; 1 more | disease progression, ISO PMID:23954517 | treatment, ISO PMID:22084394; ISO PMID:22432033; ISO PMID:23546441
- ADGRG2: EXP from CTD PMID:17568789
- AGER: EXP from CTD PMID:16948116 | treatment, ISO PMID:23894457
- AK4: EXP from CTD PMID:18784066
- AKR1C1 (aldo-keto reductase family 1 member C1): EXP from CTD PMID:18784066
- AKR1C2: EXP from CTD PMID:18784066
- ALDH1A2: EXP from CTD PMID:24728293
- ASPN: EXP from CTD; IAGP from OMIM
- ATP1A3: EXP from CTD PMID:18784066
- ATP6V1B2: EXP from CTD PMID:18784066
- BAD: IEP PMID:19217321
- BAG6: susceptibility, IAGP PMID:25231575
- BAX: IEP PMID:16864079; IEP PMID:19217321
- BCL2: IEP PMID:16864079; IEP PMID:19217321
- BECN1: IEP PMID:20187128; ISO PMID:20187128
- BGLAP: disease progression, IDA PMID:20157712
- BMP2 (bone morphogenetic protein 2): susceptibility, IAGP PMID:15334463
- BMP4: EXP from CTD PMID:20008919
- BMP6: EXP from CTD PMID:20008919
- CALCA: EXP from CTD PMID:16690336
- CASP3: treatment, ISO PMID:29138829
- CASP9 (caspase 9): treatment, ISO PMID:29138829
- CAV1: ISO PMID:16508959
- CCL22: IEP PMID:19942450
- CCR4 (C-C motif chemokine receptor 4): IEP PMID:19942450
- CD36: susceptibility, IAGP PMID:15334463
- CDKN2A: treatment, ISO PMID:24009074
- CEBPB: susceptibility, ISO PMID:22095691
- CHI3L1: EXP from CTD PMID:18784066
- CILP: disease progression, IAGP PMID:15334463
- CLEC3B: disease progression, IAGP PMID:15334463
- CLIC1: EXP from CTD PMID:18784066
- CLIC4: EXP from CTD PMID:18784066
- CLU: EXP from CTD PMID:17568789
- COL1A2: EXP from CTD PMID:18784066
- COL2A1: EXP from CTD PMID:16189708 | onset, IAGP PMID:16755660 | treatment, ISO PMID:19216861
- COL5A1 (collagen type V alpha 1 chain): IAGP from ClinVar PMID:25741868
- COL6A2: EXP from CTD PMID:18784066
- COMP: EXP from CTD PMID:7670472
- CTSD: EXP from CTD PMID:18784066
- CTSK: EXP from CTD PMID:30664745
- CXCL2: EXP from CTD PMID:15292528
- CXCL6: EXP from CTD PMID:15292528
- DAPP1 (dual adaptor of phosphotyrosine and 3-phosphoinositides 1): EXP from CTD PMID:18784066
- DDR2: disease progression, IDA PMID:24938620
- DDX3X: EXP from CTD PMID:18784066
- DPEP1: EXP from CTD PMID:30664745
- DPYSL2: EXP from CTD PMID:18784066
- EDIL3 (EGF like and discoidin domains 3): EXP from CTD PMID:18784066
- EEF2: EXP from CTD PMID:18784066
- EFEMP2: ISO PMID:31396630
- EGR1: IEP PMID:10806043
- ENO1: EXP from CTD PMID:18784066
- EPAS1: IEP PMID:12823854; IEP PMID:20495569; ISO PMID:20495569; 1 more
- ERCC1: ISO PMID:24964749
- ESD (esterase D): EXP from CTD PMID:18784066
- ESR1: IAGP PMID:19884274; IAGP PMID:20417295
- ESR2: IAGP PMID:19884274
- ETFA: EXP from CTD PMID:18784066
- EZR: EXP from CTD PMID:18784066
- FCGR2A: IDA PMID:8254199
- FGF18: EXP from CTD PMID:30664745
- FGFR1: IDA PMID:22393163
- FLT1: IEP PMID:15781004
- FN1 (fibronectin 1): IAGP from ClinVar PMID:25741868; IEP PMID:8646429
- FRZB: EXP from CTD; IAGP from ClinVar; IAGP from ClinVar PMID:25741868 | susceptibility, IAGP from OMIM
- FTL: EXP from CTD PMID:18784066
- GABRB3: IAGP from ClinVar PMID:28492532
- GAPDH: EXP from CTD PMID:18784066
- GDF5 (growth differentiation factor 5): EXP from CTD PMID:18830904; IAGP from OMIM; IAGP from ClinVar PMID:25741868; 1 more
- GH1: IEP PMID:7152485
- GHR: IAGP PMID:23740230
- GLS: EXP from CTD PMID:18784066
- GNAS: IAGP from ClinVar PMID:11784876
- GSTK1: EXP from CTD PMID:18784066
- HADHA: EXP from CTD PMID:18784066
- HBP1: IEP PMID:22586168
- HFE: IAGP PMID:30651232
- HIBCH: EXP from CTD PMID:18784066
- HIF1A: IEP PMID:12823854; ISO PMID:18789153
- HMGB1: ISO PMID:22330250
- IDH2 (isocitrate dehydrogenase (NADP(+)) 2): EXP from CTD PMID:18784066
- IDH3A: EXP from CTD PMID:18784066
- IFNA1: treatment, ISO PMID:30456844
- IFNA6: treatment, ISO PMID:30456844
- IGF1: IEP PMID:2290165
- IGF1R: severity, IEP PMID:8609369
- IGF2: IEP PMID:22527881
- IGFBP3: IEP PMID:18775662
- IHH: IEP PMID:24786088; ISO PMID:24786088
- IL1A: IEP PMID:9497936
- IL1B: EXP from CTD PMID:21954917 | treatment, ISO PMID:22890185
- IL4R: IEP PMID:16647277
- IL5: IEP PMID:22035391
- IMMT: EXP from CTD PMID:18784066
- INS (insulin): IEP PMID:2290165
- ISOC2: EXP from CTD PMID:18784066
- JAG1: IEP PMID:18354251
- KCNA1: IAGP from ClinVar PMID:28492532
- LEP: severity, IEP PMID:14613274
- LGALS3: EXP from CTD PMID:34894372
- LTBP3: EXP from CTD PMID:11790802
- MALAT1: IEP PMID:31472145
- MATN3: EXP from CTD; IAGP from OMIM; IAGP from ClinVar PMID:25741868; 1 more
- MIR146A: IEP PMID:31472145
- MIR34A: IEP PMID:30048987 | treatment, ISO PMID:30048987
- MMP1: IEP PMID:9972954
- MMP13 (matrix metallopeptidase 13): IDA PMID:16128596; IMP PMID:11134178; ISO PMID:17530714; 1 more | treatment, ISO PMID:22890185
- MMP2: IEP PMID:15194590
- MMP3: IDA PMID:16128596; IEP PMID:15194590
- MMP8: IEP PMID:15194590
- MMP9: IEP PMID:15194590
- MSN: EXP from CTD PMID:18784066
- MTOR: ISO PMID:24651621 | treatment, ISO PMID:22084394
- MVP: EXP from CTD PMID:18784066
- MYH13: EXP from CTD PMID:18784066
- NAPEPLD: ISO PMID:20722027
- NCOR2 (nuclear receptor corepressor 2): susceptibility, IAGP PMID:15334463
- NDUFS8: EXP from CTD PMID:18784066
- NDUFV1: EXP from CTD PMID:18784066
- NFATC1: treatment, ISO PMID:34738623
- NGF: treatment, ISO PMID:25677108; ISO PMID:33806315
- NME2 (NME/NM23 nucleoside diphosphate kinase 2): EXP from CTD PMID:18784066
- OPA1 (OPA1 mitochondrial dynamin like GTPase): EXP from CTD PMID:18784066
- P3H3: EXP from CTD PMID:18784066
- PDCD6IP: EXP from CTD PMID:18784066
- PDHA1: EXP from CTD PMID:18784066
- PECAM1: ISO PMID:21864409
- PIK3R1: IEP PMID:31472145
- PLCD1: EXP from CTD PMID:18784066
- PLOD2: EXP from CTD PMID:18784066
- PLS3: EXP from CTD PMID:18784066
- POMC: IMP PMID:21378032
- POU3F3: EXP from CTD PMID:17568789
- PPARG: EXP from CTD PMID:17568789
- PPP2R1A: EXP from CTD PMID:18784066
- PSMB1: EXP from CTD PMID:18784066
- PTGER2: treatment, ISO PMID:29380171; ISO PMID:39273553
- PTGS2: EXP from CTD PMID:32004530 | susceptibility, IAGP PMID:15334463 | treatment, ISO PMID:29380171
- RAN: EXP from CTD PMID:18784066
- RCN3: EXP from CTD PMID:18784066
- RPL13: IAGP from ClinVar PMID:23956136
- RUNX2: EXP from CTD PMID:20008919
- S100A4: EXP from CTD PMID:16948116
- SCRN1: EXP from CTD PMID:18784066
- SDCBP: EXP from CTD PMID:18784066
- SDHA: EXP from CTD PMID:18784066
- SEC23A: EXP from CTD PMID:18784066
- SERPINA1: IEP PMID:20434574
- SGCG: EXP from CTD PMID:17568789
- SLC2A1: EXP from CTD PMID:18973239
- SMAD3: EXP from CTD PMID:21217753; ISS from MouseDO
- SOD2: EXP from CTD PMID:15292528
- TENT5A: susceptibility, IAGP PMID:25231575
- TFPI2: EXP from CTD PMID:15292528
- TGFB1: EXP from CTD PMID:30664745
- TGM2: EXP from CTD PMID:18784066
- TNFRSF10A: ISO PMID:14872496
- TNFRSF10B: ISO PMID:14872496
- TNFRSF11B: disease progression, IAGP PMID:15334463
- TNFSF10: ISO PMID:14872496
- TNFSF15: EXP from CTD PMID:30664745
- TRAP1 (TNF receptor associated protein 1): EXP from CTD PMID:18784066
- TRIM2: EXP from CTD PMID:17568789
- TRPV4: EXP from CTD PMID:21964574
- TXNRD1: EXP from CTD PMID:18784066
- VDAC2: EXP from CTD PMID:18784066
- VIM: EXP from CTD PMID:16876394
- YWHAQ: EXP from CTD PMID:18784066

Genes annotated directly: ISS from MouseDO (10):
ATP7A, BMP7, BMPR1A, COL11A1, COL9A1, ENPP1, ERG, ERRFI1, MYL3, TGFBR1

Shown not to apply (3):
- ADAMTS5 : no association, IAGP PMID:18240210
- ASPN : no association, IAGP PMID:16542493
- COL1A1 (collagen type I alpha 1 chain)

Further genes annotated to more specific terms (75):
- ANXA2 (annexin A2)
- ANXA5 (annexin A5)
- AR (androgen receptor)
- ASTN2 (astrotactin 2)
- ATF6 (activating transcription factor 6)
- B2M (beta-2-microglobulin)
- CASP12 (caspase 12 (gene/pseudogene))
- CASP6 (caspase 6)
- CASP7 (caspase 7)
- CASP8 (caspase 8)
- CCR2 (C-C motif chemokine receptor 2)
- CHADL (chondroadherin like)
- CHIT1 (chitinase 1)
- COL10A1 (collagen type X alpha 1 chain)
- COL1A1 (collagen type I alpha 1 chain)
- CRHR1 (corticotropin releasing hormone receptor 1)
- CTNNB1 (catenin beta 1)
- CXCL8 (C-X-C motif chemokine ligand 8)
- CYP19A1 (cytochrome P450 family 19 subfamily A member 1)
- DDIT3 (DNA damage inducible transcript 3)
- DGAT2 (diacylglycerol O-acyltransferase 2)
- DIABLO (diablo IAP-binding mitochondrial protein)
- DKK1 (dickkopf Wnt signaling pathway inhibitor 1)
- DLL4 (delta like canonical Notch ligand 4)
- DUSP1 (dual specificity phosphatase 1)
- EEF1A1 (eukaryotic translation elongation factor 1 alpha 1)
- EFEMP1 (EGF-like fibulin extracellular matrix protein 1)
- EIF2AK3 (eukaryotic translation initiation factor 2 alpha kinase 3)
- EPO (erythropoietin)
- ERN1 (endoplasmic reticulum to nucleus signaling 1)
- F2 (coagulation factor II, thrombin)
- FAS (Fas cell surface death receptor)
- FGFR3 (fibroblast growth factor receptor 3)
- FILIP1 (filamin A interacting protein 1)
- GSR (glutathione-disulfide reductase)
- HDAC9 (histone deacetylase 9)
- HMGB2 (high mobility group box 2)
- HSP90AA1 (heat shock protein 90 alpha family class A member 1)
- HSPA1A (heat shock protein family A (Hsp70) member 1A)
- HSPA1B (heat shock protein family A (Hsp70) member 1B)
- HSPA5 (heat shock protein family A (Hsp70) member 5)
- IL11 (interleukin 11)
- IL2 (interleukin 2)
- IL4 (interleukin 4)
- IL6 (interleukin 6)
- ITIH1 (inter-alpha-trypsin inhibitor heavy chain 1)
- KL (klotho)
- LEPR (leptin receptor)
- LMX1B (LIM homeobox transcription factor 1 beta)
- LPAR1 (lysophosphatidic acid receptor 1)
- LRP5 (LDL receptor related protein 5)
- LRPAP1 (LDL receptor related protein associated protein 1)
- LTBP1 (latent transforming growth factor beta binding protein 1)
- MAP1LC3A (microtubule associated protein 1 light chain 3 alpha)
- MAP1LC3B (microtubule associated protein 1 light chain 3 beta)
- MAPK3 (mitogen-activated protein kinase 3)
- MAPT (microtubule associated protein tau)
- MIR219A1 (microRNA 219a-1)
- MIR337 (microRNA 337)
- NCAM1 (neural cell adhesion molecule 1)
- PENK (proenkephalin)
- PTGES (prostaglandin E synthase)
- RPS6 (ribosomal protein S6)
- SBNO1 (strawberry notch homolog 1)
- SERPINF1 (serpin family F member 1)
- SKP2 (S-phase kinase associated protein 2)
- SLC26A2 (solute carrier family 26 member 2)
- SMO (smoothened, frizzled class receptor)
- TGFA (transforming growth factor alpha)
- TNC (tenascin C)
- TNF (tumor necrosis factor)
- TRPV1 (transient receptor potential cation channel subfamily V member 1)
- ULK1 (unc-51 like autophagy activating kinase 1)
- VDR (vitamin D receptor)
- WWP2 (WW domain containing E3 ubiquitin protein ligase 2)

Disease: osteoarthritis
An arthritis that has material basis in worn out cartilage located in joint.
Identifier: DOID:8398
Synonyms: degenerative arthritides; Degenerative Arthritis; degenerative joint disease; DIPOA; GOA1; hypertrophic arthritis
Parent terms: is a rheumatic disease; is a arthritis; is a Diseases of the Aged
Child terms with annotated genes: Osteoarthritis with Mild Chondrodysplasia (1); SHORT STATURE AND ADVANCED BONE AGE, WITH OR WITHOUT EARLY-ONSET OSTEOARTHRITIS AND/OR OSTEOCHONDRITIS DISSECANS (1); Knee Osteoarthritis (52); Osteoarthritis, Experimental (19); Spine Osteoarthritis (7); Osteoarthritis, Hip (28); Digital Arthropathy-Brachydactyly, Familial (1); Temporomandibular Joint Osteoarthritis (11)
